# glucose transporter complex

Organism: Sus scrofa
Source: Gene Ontology annotations
Aspect: cellular component
Evidence codes: IEA electronic annotation

A protein complex facilitating glucose transport into, out of or within a cell, or between cells.

Genes annotated directly (1):
- SLC2A1 (solute carrier family 2 member 1): part of, IEA

Identifier: GO:1990350
Parent terms: is a transporter complex
